Organism: Mus musculus
Source: Gene Ontology annotations
Aspect: biological process
Evidence codes: IMP mutant phenotype

Genes annotated directly (1):
- Ankrd31 (ankyrin repeat domain 31): involved in, IMP PMID:31000436; IMP PMID:31003867

GO term: positive regulation of meiotic DNA double-strand break formation
Any process that activates or increases the frequency, rate or extent of meiotic DNA double-strand break formation.
Identifier: GO:1903343
Synonyms: up regulation of meiotic DNA double-strand break formation; up-regulation of meiotic DNA double-strand break formation; upregulation of meiotic DNA double-strand break formation
Parent terms: is a positive regulation of DNA metabolic process; is a positive regulation of cell cycle process; is a regulation of meiotic DNA double-strand break formation; is a positive regulation of reproductive process
Regulates: positively regulates meiotic DNA double-strand break formation
